Disease: complex cortical dysplasia with other brain malformations 3
Species: Homo sapiens
Database: Alliance of Genome Resources disease annotations
Description: A complex cortical dysplasia with other brain malformations that has material basis in autosomal dominant inheritance of heterozygous mutation in the kinesin family member 2A (KIF2A) gene on chromosome 5q12.
Identifier: DOID:0090134
Synonyms: CDCBM3
Parent terms: is a autosomal dominant disease; is a complex cortical dysplasia with other brain malformations
Evidence codes: IAGP association of genotype and phenotype

Associated genes (1):
- KIF2A (kinesin family member 2A): implicated, IAGP
